# SPI1 GM12878 HG19

Organism: Homo sapiens
Source: ChEA3, ENCODE ChIP-seq library
Content: genes bound by the factor in one ENCODE ChIP-seq experiment

Putative targets (1897):
ABCB7, ABCG1, ABHD11, ABI1, ABI3, ABRAXAS2, ABT1, ACAA1, ACAD10, ACBD5, ACCS, ACP2, ACSM3, ACTR2, ACTR3, ACY3, ACYP2, ADAM28, ADAM8, ADAP1, ADARB2, ADAT3, ADCK2, ADD1, ADGRG5,
ADH6, ADPRH, ADPRS, ADRB2, AFF3, AFG2B, AFTPH, AGA, AGK, AGPAT1, AGPAT2, AHCYL2, AIDA, AIP, AKAP10, AKAP13, AKAP17A, AKIRIN1, ALDH6A1, ALKBH8, ALOX5AP, ANAPC1, ANAPC10, ANAPC13, ANGPTL5,
ANGPTL6, ANKRD11, ANKRD13A, ANKRD16, ANKRD17, ANKRD2, ANKRD24, ANKRD28, ANKRD34A, ANP32B, ANTXR2, ANXA2, AP1B1, AP1S2, AP1S3, AP2A1, AP3S1, AP4E1, AP4M1, APBB1IP, APH1A, APLF, APOBEC2, APOBEC3B, APOBEC3D,
APOBR, APPL2, AQR, AREG, ARF6, ARFRP1, ARHGAP12, ARHGAP25, ARHGAP30, ARHGAP31, ARHGAP4, ARHGEF2, ARHGEF35, ARHGEF40, ARHGEF5, ARID5A, ARIH2, ARL16, ARL2BP, ARL5A, ARL5B, ARL6IP1, ARMC5, ARPC2, ARPC3,
ARPC4, ARPC4-TTLL3, ARPC5, ARPP19, ARRB2, ARSB, ASAP1, ASAP2, ASB7, ASF1B, ASH1L, ASL, ASPHD2, ASXL2, ASXL3, ATAD2B, ATG12, ATG16L2, ATG5, ATL1, ATOSA, ATOSB, ATP13A1, ATP1A1, ATP2A3,
ATP5F1E, ATP5MC3, ATP6V0A1, ATP6V0B, ATP6V0D1, ATP6V0E1, ATP6V0E2, ATP6V1D, ATPSCKMT, AVPR2, AXDND1, AZI2, AZIN1, B2M, B3GALNT2, B4GALT6, BANF1, BANK1, BBIP1, BBS10, BBS4, BBX, BCL11A, BCL2A1, BCL2L11,
BET1L, BICD2, BICDL1, BID, BIN2, BIRC2, BIRC3, BLK, BLOC1S6, BMAL1, BNIP2, BNIP3L, BOD1, BOLA2, BOLA2B, BRAP, BRIX1, BRK1, BROX, BSPRY, BTAF1, BTBD10, BTBD19, BTG1, BTK,
C1RL, C1RL-AS1, CA13, CAB39, CAGE1, CAHM, CALHM5, CAMKK2, CAMP, CAP1, CAPN10, CARD11, CARD9, CASP2, CATSPER2, CATSPER2P1, CBFB, CBL, CBLL1, CBX3, CC2D1A, CCAR2, CCDC121, CCDC126, CCDC13,
CCDC137, CCDC152, CCDC18, CCDC59, CCDC62, CCDC69, CCDC88B, CCL15, CCL22, CCL3, CCL4, CCL4L1, CCL4L2, CCND3, CCNG1, CCNI, CCNYL1, CCP110, CCR3, CCR6, CCR7, CCT5, CCT6A3P, CCZ1, CCZ1B,
CD14, CD1D, CD274, CD28, CD300A, CD33, CD37, CD40, CD46, CD52, CD53, CD59, CD68, CD72, CD74, CD79B, CD84, CD86, CD93, CD99L2, CD99P1, CDC14A, CDC26, CDC42, CDC50A,
CDH17, CDK11A, CDK11B, CDK20, CDK5RAP3, CDK7, CDKL3, CDKN1A, CDKN2AIP, CDT1, CDV3, CEACAM21, CENPO, CENPP, CENPS, CENPS-CORT, CEP126, CEP135, CEP164, CEP20, CEP55, CEP57, CEP63, CEP68, CES1,
CES1P1, CFAP263, CFAP53, CFL1, CFLAR-AS1, CFP, CHAMP1, CHEK2, CHML, CHMP1B, CHRNA1, CHRNA6, CHST7, CIB1, CIITA, CITED2, CKAP2, CKS1B, CLASRP, CLC, CLCN3, CLEC17A, CLEC6A, CLEC7A, CLECL1,
CLNK, CLP1, CLTA, CLTB, CMAHP, CMC1, CMTR2, CNN2, CNOT1, CNOT10, CNOT8, CNPPD1, CNPY3, CNR2, CNST, COG8, COMMD3, COMMD3-BMI1, COMMD8, COMT, COPS7A, COPS7B, COQ8A, CORO1A, CORO1C,
COX16, COX20, COX6A1, COX7A2, CPEB2, CPNE3, CPNE8, CPQ, CRACR2A, CRADD, CRCP, CREB1, CREB3, CREB5, CRIP1, CSNK1A1, CSNK1G2, CSNK1G3, CSTA, CTCF, CTDNEP1, CTSB, CTSS, CTSZ, CTTN,
CTU2, CUEDC1, CUL7, CWC22, CXCL16, CXCR3, CXXC1, CYBA, CYBB, CYTH4, CYTOR, DALRD3, DAP3, DAPK2, DAPP1, DAZAP1, DCAF12, DCAF13, DCAF6, DCLRE1C, DCP2, DCTN5, DDI2, DDOST, DDR2,
DDX11, DDX12P, DDX18, DDX21, DDX24, DDX3X, DEF8, DELE1, DENND1B, DENND1C, DENND4B, DEPDC5, DET1, DGKG, DGUOK, DHDDS, DHRS2, DHX36, DIAPH2, DICER1, DICER1-AS1, DLEU1, DMWD, DNAAF19, DNAAF5,
DNAH12, DNAJA3, DNAJB11, DNAJC13, DNASE1L3, DNASE2, DNTTIP1, DNTTIP2, DOC2GP, DOCK11, DOCK2, DOCK4, DOK3, DOP1A, DPH6, DPP4, DPY19L3, DQX1, DSC2, DSCR9, DTX1, DTX2, DUSP16, DUSP2, DUSP22,
DUSP5, DUX4, DUX4L2, DUX4L3, DUX4L4, DUX4L5, DUX4L6, DUX4L7, DUX4L8, DYNC1I1, DYNLL1, DYNLRB2, DYNLT2, DYNLT4, E2F4, EAPP, EBI3, ECHDC1, EDEM1, EDN1, EEF1B2, EEF2K, EEIG2, EFCAB11, EFCAB14,
EFHD2, EFTUD2, EHBP1L1, EHD3, EIF1AD, EIF2B1, EIF2S1, EIF2S3, EIF3M, EIF4A1, EIF4A3, EIF4E2, EIF4ENIF1, EIF5, EIF5A, EIF6, EIPR1, ELF1, ELF4, ELMO1, ELOVL1, ELP2, EMC3, EMC9, EMG1,
EMID1, EML2, EMP3, ENO1, ENO1-AS1, ENO4, ENTR1, EP300, EPHB6, EPHX3, EPN1, ERBB2, ERCC5, ERLIN2, ERP29, ESR1, ETAA1, ETV1, ETV6, EXOC2, EXOC3L4, EXOC7, EXOC8, EXOSC9, F2R,
FAF1, FAM110A, FAM120AOS, FAM120B, FAM13B, FAM204A, FAM27B, FAM27C, FAM32A, FAM50B, FAM76B, FAM90A1, FAM90A25P, FANCF, FAU, FBH1, FBXL12, FBXL9P, FBXO21, FBXO34, FBXO38, FBXO48, FBXO5, FBXW4, FBXW7,
FCAMR, FCER2, FCGR2B, FCGR2C, FCMR, FCRL5, FEN1, FERMT3, FGD2, FGF7P6, FGL2, FHIP1A, FKBP15, FKBP2, FLI1, FLII, FNBP4, FNTA, FOXA3, FOXM1, FRAT2, FSCN1, FTH1, FTL, FXYD7,
G2E3, GABARAP, GABPB1, GABPB1-IT1, GAK, GALE, GALK1, GALNT6, GALNT7, GANC, GAPVD1, GAS5, GATAD1, GBF1, GBGT1, GCC2, GCSAM, GDE1, GEN1, GGA1, GHRL, GIMAP5, GIMAP6, GIPR, GIT2,
GLB1, GLIDR, GLIPR1, GLT8D1, GLTP, GM2A, GMIP, GMPPB, GMPR2, GNAI2, GNAI3, GNB1, GNG2, GNGT2, GNS, GOLGA2, GOLIM4, GORASP1, GORASP2, GP1BA, GPA33, GPATCH4, GPN1, GPN2, GPNMB,
GPR108, GPR137B, GPR18, GPR19, GPR31, GPR55, GRK3, GSDMD, GSR, GSTO2, GTF2E2, GTF2F1, GTF2F2, GTF2H1, GTF2H3, GTF2IRD1, GTPBP4, GUCA1B, GUSB, GUSBP1, GUSBP4, H2AC12, H2AC13, H2AC16, H2AC18,
H2AC19, H2BC12, H2BC13, H3-3A, H3C14, H3C15, H3P6, H4C14, H4C5, HAAO, HACD3, HAVCR2, HAX1, HCLS1, HCST, HDAC2, HEBP2, HELQ, HEPH, HERC1, HERPUD1, HERPUD2, HEXA, HEXB, HGS,
HIGD2A, HIGD2B, HIVEP1, HLA-DQA1, HMGA1, HMGB1, HNF1B, HNRNPA0, HNRNPA2B1, HNRNPC, HNRNPH1, HNRNPK, HNRNPUL2, HNRNPUL2-BSCL2, HOMER1, HOOK3, HOTAIRM1, HOXA1, HPS5, HPSE, HS6ST1, HSCB, HSD17B12, HSD3BP4, HSH2D,
HSP90AB3P, HSP90B1, HSPA8, HSPD1, HSPE1, HSPE1-MOB4, HSPH1, ICAM1, ICAM3, ICAM4, ICE1, ID3, IDH2, IER5, IFI27L1, IFIH1, IFNA13, IFNAR1, IK, IKBKB, IKBKE, IKZF3, IL10, IL18BP, IL1RN,
IL2RB, IL4, IL6R, IL7, IL7R, IMMP2L, INCENP, ING2, INPP5B, INPP5D, INSC, INSIG1, INTS4, IPCEF1, IQGAP1, IQGAP2, IRAG2, IRAK1, IRAK4, IRF1, IRF2, IRF2BPL, IRF7, IRF9, ISG20,
ISG20L2, ISL2, IST1, ITFG2, ITGA2B, ITGA4, ITGAL, ITGAM, ITGAV, ITGB7, ITPR1, ITPR2, IVNS1ABP, JDP2, JMY, JPX, KAT5, KATNAL1, KCMF1, KCNA2, KCNC1, KCNK1, KCTD19, KDM1B, KDM4B,
KHDC1, KIAA0586, KIF18B, KIF27, KIF3B, KIF5B, KLHDC9, KLHL27, KLHL28, KLHL6, KLHL9, KMO, KMT2E, KMT2E-AS1, KPNA4, KRABD4, KREMEN2, KRT13, KRT35, KRTAP4-2, KYAT1, KYNU, LAMP1, LAMP3, LAMTOR2,
LAPTM5, LARS1, LAT2, LCP1, LCP2, LECT2, LEKR1, LFNG, LGALS8-AS1, LGALS9, LGALS9B, LGALS9C, LILRA2, LILRA4, LILRA5, LILRB1, LILRB4, LIMD1, LIMD2, LIN52, LINC00265, LINC00309, LINC00486, LINC00518, LINC00921,
LINC01138, LINS1, LMBR1L, LMBRD1, LMTK2, LPGAT1, LRIG2, LRP10, LRRC25, LRRC27, LRRC8A, LRRC8E, LRRK1, LRRK2, LSP1, LSR, LTC4S, LTN1, LUZP6, LY75, LY75-CD302, LY86, LYL1, LYN, LYRM2,
LYSMD1, LYST, M6PR, MACC1, MADD, MAFG, MAGEF1, MAK, MAN1A2, MAN1B1, MAN2B1, MAN2C1, MAP1LC3B2, MAP3K1, MAP3K14, MAP3K2, MAP3K8, MAP4K5, MAP9, MARCHF6, MARCHF9, MAST3, MAZ, MBNL1, MBNL1-AS1,
MBTD1, MCCC1, MCL1, MCM7, MCM8, MCOLN2, MCUB, MED1, MED30, MED8, MEIS2, MEMO1, METAP1, METTL25B, MFN2, MFNG, MFSD6, MGAT2, MGAT5, MGP, MICAL1, MICOS10, MICU2, MILIP, MINDY1,
MINDY3, MIR1204, MIR1207, MIR1281, MIR1324, MIR139, MIR142, MIR146A, MIR153-1, MIR155HG, MIR188, MIR191, MIR223, MIR23A, MIR24-2, MIR27A, MIR3143, MIR3150A, MIR3150B, MIR3160-1, MIR3160-2, MIR3175, MIR3180-1, MIR3180-2, MIR3180-3,
MIR3613, MIR3648-1, MIR3652, MIR3655, MIR3660, MIR3945, MIR3975, MIR425, MIR4258, MIR4434, MIR4453, MIR4453HG, MIR4482, MIR4485, MIR4513, MIR4519, MIR4530, MIR4645, MIR4651, MIR4657, MIR4659A, MIR4659B, MIR4687, MIR4703, MIR4734,
MIR4736, MIR4738, MIR4747, MIR4781, MIR4797, MIR532, MIR548AD, MIR604, MIR611, MIR621, MIR639, MIR663A, MIR663B, MIR670, MIR671, MIR718, MIR9-1, MIRLET7A1, MIRLET7F1, MIRLET7I, MIS18BP1, MKLN1, MLEC, MLKL, MLXIP,
MMP25, MMS22L, MNDA, MNT, MOB1B, MORN1, MPC2, MPDU1, MPEG1, MPPE1, MPV17, MPZL3, MRFAP1, MROCKI, MRPL1, MRPL49, MRPS18C, MRPS24, MS4A1, MS4A13, MS4A14, MS4A6A, MS4A7, MSH6, MSL2,
MTF1, MTMR14, MTPN, MTRNR2L2, MTRNR2L8, MUC13, MUC17, MX1, MX2, MYBBP1A, MYBPH, MYD88, MYH15, MYH9, MYL6, MYO1G, MYO3B, MYO6, MYOF, MZF1, N4BP2L1, NAAA, NADK, NAGA, NAIP,
NANS, NAPSB, NASP, NBN, NCAPH, NCEH1, NCF1, NCF1B, NCF1C, NCF2, NCF4, NCKAP1L, NCKIPSD, NDC1, NDFIP1, NDUFA13, NDUFA2, NDUFAF3, NDUFB9, NDUFS1, NECTIN2, NEDD8, NEDD8-MDP1, NEDD9, NEK3,
NEK8, NEMP2, NETO2, NFIC, NFKB1, NFKB2, NFKBIA, NFKBIE, NFKBIZ, NFYC, NGDN, NHP2, NIBAN1, NIBAN3, NIP7, NIPAL2, NKAPL, NKG7, NLN, NLRC4, NLRP3, NME6, NOL8, NOP16, NPBWR2,
NPFF, NPM2, NR1D2, NR1H3, NR2F2, NR3C1, NRBF2, NSMCE1, NSMCE2, NSUN2, NSUN5P1, NTS, NUCB1, NUDT17, NUDT22, NUP153, NUP155, NUP35, OAS1, OAS3, OAZ1, OGFR, OPRL1, OR10J3, OR2AE1,
OR2AK2, ORAI2, ORAI3, ORMDL2, OS9, OSBPL11, OSTF1, OTULIN, P2RX5, P2RX5-TAX1BP3, P2RY10, PABPC1, PACC1, PAFAH1B2, PALB2, PALD1, PANK2, PAQR7, PARG, PARP15, PARP8, PARVG, PASK, PATZ1, PAXBP1-AS1,
PBX2, PCBP1, PCBP1-AS1, PCED1A, PCED1B, PCF11, PCGF2, PCM1, PCNP, PCSK7, PCYT1A, PDCD1, PDCD1LG2, PDIA3, PDIK1L, PDLIM2, PDXK, PEA15, PEX7, PFDN5, PGAM5, PGAP3, PGGT1B, PGK1, PGLYRP4,
PGS1, PHACTR4, PHB2, PHEX, PHF14, PHF2, PHF20, PHF23, PHOSPHO1, PHTF1, PICALM, PIEZO2, PIGG, PIGM, PIK3AP1, PIK3CA, PIK3CD, PIK3CG, PIK3R2, PIK3R5, PIKFYVE, PILRB, PIP5K1B, PIPOX, PKNOX2,
PLA2G15, PLA2G2D, PLAGL1, PLCB2, PLEK, PLEKHG1, PLEKHM1P1, PLEKHO2, PLOD3, PLSCR1, PLXDC1, PMFBP1, PML, PMPCA, PMS2P1, PMS2P2, PMS2P5, PNP, PNPLA4, POC5, PODXL2, POLD4, POLR1C, POLR2J, POLR2J2,
POLR2J3, POLR3GL, POMP, PON2, POR, PPARA, PPCS, PPFIBP2, PPIB, PPIL2, PPIL6, PPIP5K1, PPM1F, PPM1J, PPM1M, PPP1R15A, PPP1R16B, PPP1R17, PPP1R37, PPP1R7, PPP4R3B, PRAME, PREX1, PRIM2, PRKAB1,
PRKAR1A, PRKAR1B, PRKCD, PRKD2, PRKRIP1, PRMT7, PRND, PROCA1, PROX1, PRPF38B, PRPF4, PRPF40B, PRR14L, PRUNE1, PSAP, PSD4, PSEN1, PSMA3, PSMB3, PSMB8, PSMD7, PSTPIP2, PTBP3, PTK6, PTPN1,
PTPN18, PTPN2, PTPN23, PTPN6, PTPRC, PTRHD1, PURB, PUS1, PUS7L, PVRIG, PVT1, PYCARD, PYM1, QKI, QPCTL, QSER1, QSOX1, RAB11FIP1, RAB18, RAB1B, RAB21, RAB29, RAB39A, RAB3GAP2, RAB40C,
RAB5A, RAB5C, RAB6C, RAB7A, RAB8A, RABEP2, RABGEF1, RAC1, RAC2, RAD1, RAD51, RAD52, RAI1, RALB, RAMP2, RANBP1, RANBP9, RAP2B, RASA3, RASGRP2, RASSF2, RB1, RB1CC1, RBBP5, RBM34,
RBM38, RBM4B, RBSN, RCAN1, RCC2, RCSD1, RDH10, REEP5, REL, REL-DT, RELA, RER1, RETREG2, REXO1L1P, RFC5, RFTN1, RFX1, RGL1, RGL2, RGS14, RGS19, RGS2, RHPN2, RIC8A, RILPL1,
RILPL2, RINT1, RIOK1, RIPK2, RMI1, RNASE6, RNASEK, RND1, RNF11, RNF111, RNF13, RNF166, RNF168, RNF169, RNF20, RNF214, RNF4, RNF5P1, RP2, RPAP3, RPE, RPL13, RPL17, RPL22, RPL23,
RPL27, RPL27A, RPL28, RPL35, RPL36A, RPL36A-HNRNPH2, RPL36AL, RPL4, RPL41, RPL7, RPRD2, RPS11, RPS12, RPS13, RPS15, RPS17, RPS19, RPS21, RPS25, RPS3, RPS3A, RPS6, RRM2B, RRN3P2, RRN3P3,
RRP12, RRP7A, RSL1D1, RSL24D1, RTN4, RUFY1, RUMY1, RUMY2, RUMY4, RUNX1, RUNX1-IT1, RUNX3, RWDD2B, RYR3, S100A11, S100A5, S100B, S100PBP, SACM1L, SAMD8, SAMSN1, SARNP, SASH3, SCAF11, SCAMP1,
SCAMP4, SCARF1, SCFD2, SCIMP, SCNM1, SCO1, SCRT2, SDHAF1, SDHAP1, SDHAP2, SDHD, SEC11A, SEC23IP, SEC63, SELENOV, SELPLG, SEMA4C, SEMA7A, SENP7, SEPTIN1, SERPINE1, SERPINF1, SETX, SF1, SFRP4,
SFT2D1, SFTPB, SGTA, SGTB, SH2B3, SH2D3C, SH3BGRL3, SH3BP1, SH3RF1, SH3TC1, SHC1, SHOC2, SHQ1, SIGLEC10, SIGLEC6, SIK3, SIPA1L3, SIRAL2, SIRPB1, SIRPB2, SIRT6, SIT1, SKIL, SLAMF7, SLC12A4,
SLC12A6, SLC13A2, SLC15A3, SLC16A6, SLC17A5, SLC22A15, SLC24A3, SLC25A15, SLC25A30, SLC25A32, SLC2A5, SLC2A6, SLC30A5, SLC30A6, SLC31A1, SLC35B2, SLC35B3, SLC37A2, SLC39A13, SLC39A6, SLC43A2, SLC67A1-AS, SLC6A16, SLC71A3P, SLC7A5P2,
SLC7A6OS, SLFN13, SLX1A, SLX1A-SULT1A3, SLX1B, SLX1B-SULT1A4, SLX4, SMAD2, SMAGP, SMARCA2, SMARCAL1, SMARCD2, SMC6, SMCR8, SMG1, SMG7, SMG7-AS1, SMPD2, SNAP23, SNN, SNORA11B, SNORA21, SNORA3A, SNORA41, SNORA67,
SNORA80B, SNORD101, SNORD103A, SNORD15A, SNORD18A, SNORD35B, SNORD51, SNORD58A, SNORD58B, SNORD68, SNORD74, SNORD75, SNRPD2, SNX10, SNX8, SOCS3, SOCS4, SORL1, SOX9, SP100, SP110, SP140, SP140L, SPACA5, SPAG1,
SPAG6, SPAG7, SPATC1, SPCS1, SPCS3, SPDYE8, SPEN, SPG21, SPINK9, SPN, SPPL2A, SPRR2A, SPRR2C, SPRYD4, SPTLC1, SPTLC3, SRA1, SRD5A1, SRFBP1, SRGAP2B, SRSF10, SRSF2, SRSF9, SSTR2, ST14,
ST6GALNAC4, ST7-AS1, STAG3L1, STAG3L3, STAM2, STAP1, STAT2, STIM1, STING1, STK11IP, STK4, STK40, STRADA, STX12, STX18, STX18-AS1, STX5, STX7, SUPT16H, SUPT4H1, SUZ12, SWI5, SYK, SYMPK, SYNCRIP,
SYNJ1, SYTL1, SZT2, TADA3, TAF15, TAF7, TAGAP, TAL2, TALDO1, TAMALIN, TANK, TATDN1, TBC1D10B, TBC1D10C, TBC1D12, TBC1D4, TBCC, TBCCD1, TBX6, TCAF2, TCEANC2, TCIRG1, TDP1, TECR, TENM4,
TENT2, TERC, TESK2, TESPA1, TFAM, TFAP4, TFB1M, TFB2M, TFCP2, TFG, THAP2, THAP9, THG1L, TICAM2, TIFA, TIGD1, TIGD3, TIMM17A, TIMM23, TIMM8B, TIMM9, TIPARP, TIPARP-AS1, TIPE1, TLE4,
TLK2, TLN1, TLNRD1, TLR1, TLR10, TLR4, TLR6, TLR7, TLR9, TM2D1, TM2D3, TM9SF1, TMBIM1, TMBIM6, TMCO1, TMED5, TMEM116, TMEM131, TMEM131L, TMEM144, TMEM154, TMEM156, TMEM165, TMEM168, TMEM174,
TMEM175, TMEM208, TMEM216, TMEM222, TMEM238, TMEM33, TMEM39A, TMEM59, TMEM62, TMEM87A, TMPPE, TMPRSS13, TMPRSS7, TMSB10, TMT1A, TMX1, TNFRSF14, TNFRSF17, TNFSF10, TNFSF13, TNFSF13B, TNFSF9, TNNI2, TOGARAM1, TOMM40,
TOP3A, TOR1AIP1, TOR1B, TPD52L2, TPMT, TPPP3, TPRG1L, TRAF3, TRAF3IP2, TRAF3IP3, TRAFD1, TRAK1, TRAPPC10, TRAPPC12, TRAPPC4, TRAPPC6B, TRAPPC8, TRAPPC9, TREX1, TRIM13, TRIM2, TRIM38, TRIM8, TRMT2A, TRMT6,
TRPT1, TRPV2, TSC22D1, TSG101, TSPOAP1, TSSK6, TTC1, TTC14, TTC21A, TTC23, TTC9, TTC9C, TTLL4, TTYH2, TUBA1B, TUBA4A, TUBA4B, TULP2, TUSC2, TVP23B, TWF1, TXN2, TXNRD2, TYROBP, UBAC2,
UBAC2-AS1, UBAP1, UBAP2L, UBC, UBE2E1, UBE2S, UBE3D, UBLCP1, UBN2, UBP1, UBR7, UBXN1, UBXN11, UBXN8, UCP2, UFC1, UFL1, UGCG, UGGT1, UHRF2, UMODL1, UNC93B1, UNK, UPF2, USE1,
USF1, USP32, USP4, USP54, UTP18, UVRAG, VAC14, VAMP5, VAMP8, VAV1, VCPIP1, VIPR1, VIRMA, VKORC1L1, VNN2, VPS16, VPS26A, VPS54, VPS8, VTA1, VTI1A, VTRNA2-1, VWA3B, WASH2P, WASH3P,
WASH5P, WASH7P, WASHC1, WASHC2A, WASHC2C, WASHC2EP, WASHC5, WBP2, WDFY4, WDHD1, WDR43, WDR54, WDR73, WDR83, WDR87, WDR89, WFDC13, WFDC21P, WFDC3, WHAMMP2, WHAMMP3, WIPI2, WNT2B, WSCD2, XPO1,
XPO7, XRCC5, XRN2, YARS1, YDJC, YEATS4, YIPF3, YRDC, YTHDF3, YWHAB, YWHAG, YY1AP1, ZBED11, ZBED6, ZBTB1, ZBTB18, ZBTB25, ZBTB32, ZBTB37, ZBTB47, ZBTB6, ZBTB8B, ZC2HC1A, ZC3H11A, ZC3H12C,
ZC3H12D, ZC3H7A, ZC3H8, ZCCHC10, ZCCHC8, ZDHHC5, ZDHHC6, ZEB1, ZEB1-AS1, ZEB2, ZEB2-AS1, ZFAND2A, ZFAND3, ZFC3H1, ZFP36L1, ZFYVE26, ZGPAT, ZMAT3, ZMIZ1, ZMYND12, ZMYND15, ZNF100, ZNF124, ZNF165, ZNF175,
ZNF182, ZNF185, ZNF215, ZNF219, ZNF224, ZNF225, ZNF226, ZNF230, ZNF234, ZNF235, ZNF24, ZNF252P, ZNF267, ZNF277, ZNF284, ZNF296, ZNF318, ZNF333, ZNF341, ZNF350, ZNF366, ZNF37A, ZNF396, ZNF397, ZNF430,
ZNF44, ZNF45, ZNF460, ZNF484, ZNF485, ZNF497, ZNF506, ZNF512, ZNF518A, ZNF519, ZNF555, ZNF557, ZNF564, ZNF569, ZNF570, ZNF574, ZNF646, ZNF653, ZNF655, ZNF668, ZNF675, ZNF700, ZNF721, ZNF736, ZNF766,
ZNF768, ZNF770, ZNF775, ZNF780A, ZNF780B, ZNF788P, ZNF789, ZNF799, ZNF85, ZNF878, ZNF93, ZNG1A, ZNG1C, ZNG1E, ZNG1F, ZNHIT1, ZRSR2, ZSWIM4, ZSWIM6, ZSWIM8, ZUP1, ZWILCH
